Organism: Homo sapiens
Source: Harmonizome dataset NURSA Protein-Protein Interactions
Set type: interacting protein
Association: protein-protein associations by co-occurrence of proteins in complexes recovered using IP-MS
Measurement: protein complex by immuno-precipitation followed by mass spectrometry

Genes (3):
- PSMC2 (proteasome 26S subunit, ATPase 2)
- PSMD1 (proteasome 26S subunit, non-ATPase 1)
- PSMC1 (proteasome 26S subunit, ATPase 1)

Gene list: PSMD2
proteasome (prosome, macropain) 26S subunit, non-ATPase, 2. The 26S proteasome is a multicatalytic proteinase complex with a highly ordered structure composed of 2 complexes, a 20S core and a 19S regulator. The 20S core is composed of 4 rings of 28 non-identical subunits; 2 rings are composed of 7 alpha subunits and 2 rings are composed of 7 beta subunits. The 19S regulator is composed of a base, which contains 6 ATPase subunits and 2 non-ATPase subunits, and a lid, which contains up to 10 non-ATPase subunits. Proteasomes are distributed throughout eukaryotic cells at a high concentration and cleave peptides in an ATP/ubiquitin-dependent process in a non-lysosomal pathway. An essential function of a modified proteasome, the immunoproteasome, is the processing of class I MHC peptides. This gene encodes one of the non-ATPase subunits of the 19S regulator lid. In addition to participation in proteasome function, this subunit may also participate in the TNF signalling pathway since it interacts with the tumor necrosis factor type 1 receptor. A pseudogene has been identified on chromosome 1. Alternative splicing results in multiple transcript variants of this gene. [provided by RefSeq, Jul 2013] (NCBI Entrez Gene Database, 5708)
Link: http://www.ncbi.nlm.nih.gov/gene/5708
